Organism: Homo sapiens
Source: ScType database
Tissue: Immune_plus

Expressed markers (10):
CA1, CD36, FOLR1, GYPA, HBB, HBD, ITGA4, PTPRC, RUVBL1, TFRC

Cell type: Erythroid-like and erythroid precursor cells, Immune_plus
